GO term: ATAC complex
Species: Gallus gallus
Database: Gene Ontology annotations
Description: A chromatin remodeling complex that regulates transcription via acetylation primarily of nucleosomal histones H3 and possibly H4. Shares the histone acetylation (HAT) module of GCN5/PCAF-ADA2-ADA3-SGF29 (or orthologs) with the related SAGA complex (GO:0000124). Contains HAT subunits GCN5 or PCAF in a mutually exclusive manner. In addition to the HAT module contains DR1/NC2B, KAT14, MBIP, WDR5, YEATS2 and ZZZ3 or orthologs. Also regulates the activity of non-histone targets and orchestrates mitotic progression by regulating Cyclin A degradation through acetylation.
Identifier: GO:0140672
Synonyms: Ada two A containing complex; Ada Two-A containing complex; Ada-Two-A-containing complex; ADA2A-containing complex; G-ATAC complex; KAT2A-containing ATAC complex
Parent terms: is a SAGA-type complex
Aspect: cellular component
Evidence codes: IBA biological aspect of ancestor; IEA electronic annotation; ISS sequence or structural similarity

Genes annotated directly (4):
- YEATS2 (YEATS domain containing 2): part of, IBA; IEA
- KAT2A (lysine acetyltransferase 2A): part of, IBA; IEA
- KAT2B (lysine acetyltransferase 2B): part of, IBA; IEA
- SGF29 (SAGA complex associated factor 29): part of, ISS; IEA

Genes annotated directly: part of, IEA (7):
- ZZZ3 (zinc finger ZZ-type containing 3)
- DR1 (down-regulator of transcription 1)
- TADA2A (transcriptional adaptor 2A)
- KAT14 (lysine acetyltransferase 14)
- MBIP (MAP3K12 binding inhibitory protein 1)
- POLE4 (DNA polymerase epsilon 4, accessory subunit)
- TADA3 (transcriptional adaptor 3)
